# AT2G44940 binding targets

Organism: Arabidopsis thaliana
Source: Plant Cistrome DAP-seq (O'Malley et al. 2016)
Assay: DAP-seq on native, methylated leaf genomic DNA
Peaks: 740
Target rule: peak summit from 1,000 bp upstream to 200 bp downstream of the gene start

Genes with a peak near their start (275):
AT4G12290, SUVR4, SPPL5, ERF11, RPE, NFU4, AT2G34970, AT3G03890, AT4G10270, AT2G22900, CAK4, APG8A, AT4G12735, AT4G34480, AT3G44140, ATRER1C1, UCC3, BETA-VPE, DEAR3, AT3G02740, AT1G19960, AT1G29470, AT4G31830, ERD10, ASA2,
AT1G11560, AT5G20225, AT2G08986, RBL3, ERD3, NEK3, AT2G46535, NDL3, ADS2, AT3G59052, AT3G26470, AT3G15480, AT4G20840, AT5G58530, AT1G14590, AT3G60897, NP3, ROC3, AT2G33550, AT2G05590, NDF5, ARIA, MTHFR2, GulLO1, AT3G09980,
AT5G03660, MUR3, PDV1, GIK, AT5G38730, PRA1.B1, AT2G25650, AT5G41450, ENODL19, AT5G01970, AT1G31240, BSK10, AT1G60525, AT1G15825, PDF1.5, AT2G24560, MPK20, AT3G50682, ABCB1, FLA16, AT4G17860, AT4G27560, AT4G08555, AT1G80130, AT2G33690,
AT1G02370, POM1, ABR1, AT4G35030, MGT4, AT1G05860, NCRK, ROF1, AT4G12890, AT3G28330, AT1G26650, AT5G03030, PIRL8, CYP71B10, AT3G11591, AT3G19630, AT5G01670, AT3G62620, AT1G15830, AT3G49230, AT2G38870, GT18, AT5G54970, LBA1, AT1G36150,
CAT5, AT1G11850, CINV1, NRS/ER, GH9B18, AT2G01021, PRA1.G1, FBW2, MSR2, AT1G77880, AT1G55630, AT2G01010, AT1G64490, SLK1, OPT4, ACD1-LIKE, ADK1, AT4G14290, AT1G04670, AT1G13930, AT4G39838, AT4G01400, CLE14, EXLA2, AT4G18030,
AT4G03610, AT1G02330, AT1G26640, NG1, AT1G74545, OPR1, AT3G42148, AT1G68568, HPR3, AT4G27720, sks15, AT3G15520, MSR1, AT5G58100, AT2G42520, AT4G38410, GALS1, NDL2, GH9A1, UVI4, PAD2, AT4G25660, ST2A, BUBR1, AT4G01410,
MTO1, AT3G24840, ATK2, XXT5, LRS1, HKL3, PDC3, AT2G07687, AT1G55365, GolS3, SUN1, AT3G41979, AGF1, AT3G17920, AT1G21790, AT5G16210, EXPB3, TBL2, AGL14, AT2G01020, SOL1, AT5G05430, PUB45, AT5G11416, LTI78,
G6PD5, CESA1, AT1G76185, EMB2730, FRI, AT3G26950, AT1G04200, AT1G32290, AT1G04684, KEA2, AT3G60410, AT4G12731, GOS12, RAD23B, AT2G01023, BSK7, AT1G78070, AT3G06035, AMR1, AT2G46520, AT5G55855, AT2G33051, PAO3, AT2G16750, AT3G04040,
AT2G25130, ABCG5, AT1G49390, AT3G55680, AT2G42320, AT1G10090, AT2G34530, AT2G40200, LTI30, AT1G32928, AXS2, EML3, AT2G42270, DPA4, AT5G43410, RLK902, AT3G56120, AT5G04170, AT1G55625, AT5G38720, sks5, GLX1, AT2G13660, AT5G20160, AT5G61412,
RAD9, MYB25, TBL23, AT3G19990, AT3G13500, AT1G30800, AT4G35025, AT5G53260, AT3G42150, XIB, AT4G14300, AT2G07981, AT5G23950, BGAL3, CSI1, RTNLB13, AT3G44950, AT4G19410, SUS2, AT4G17260, GH9B8, RAS1, PYL7, AT3G48460, SPL12,
PLP3a, AT1G11550, AT5G02450, AT1G72170, AT1G79660, RKP, AT4G38401, AT3G14890, AT4G21740, AT3G57780, AT1G74370, TPR3, SERAT1;1, AT5G10340, LHCB6, AT4G11876, TRXF1, AT2G45161, AT5G13030, AT3G01930, OVA5, AT3G29240, ATMAP4K ALPHA1, ENODL14, AT1G80060

Family: AP2EREBP
Product: Integrase-type DNA-binding superfamily protein
GEO sample: GSM1925042
